Gene list: Yaba-like disease virus 13L protein (gene: 13L)
Species: Homo sapiens
Database: Enrichr library Virus-Host PPI P-HIPSTer 2020
Set type: human proteins that interact, or are predicted to interact, with a virus or viral protein
Resource: http://phipster.org/

Genes (11):
AHCY, BRCA1, EP300, GRB2, MGLL, PSMD4, SIRT1, SRC, STAT1, TERF1, TERF2
